# KCI-MOH1

Organism: Homo sapiens
Source: Harmonizome dataset Klijn et al., Nat. Biotechnol., 2015 Cell Line Gene Expression Profiles
Set type: cell line
Association: gene-cell line associations by differential expression of gene across cell lines
Measurement: gene expression by RNA-seq

cell line derived from pancreas (Cancer Cell Line Encyclopedia)

High expression (503):
CDC25C, PHC1, PSCA, VANGL1, ELOVL1, UNC93B1, POLB, ZDHHC6, PKN2, PTGER4, CHMP2B, ESAM, KCNMB4, SNORD88B, ZDHHC3, GPAT2, MPL, LCLAT1, TMBIM6, NADK2, SLC45A3, NUDT4, CYP2S1, FAHD2CP, ZNF488,
SPNS2, NET1, CHKA, CENPK, LOC338667, TENT4A, FLJ32255, DDX60L, CDON, NSUN2, KLF3-AS1, FLNB-AS1, CMTM7, SYPL1, STEAP3, MIR1291, HOXA3, M6PR, ACER2, NPC2, PPP1R14B, KIF20A, LOC100506674, LSR, C19orf48P,
MYEOV, MTMR2, SNORD77, PODXL, TOB2, SLC29A3, SNORA2C, ARHGEF28, LOC100132272, NIPAL1, NOS1AP, MIR4709, PRKAA1, APOBEC3B, GPRC5A, KIF20B, SLMAP, CARD6, ACO1, ADAM9, PTPN4, SNORD14A, IRAK2, FLNB, CAMK2N1,
OGFRP1, SNORD43, RHPN2, LOC100132356, MCM4, VSIR, TARS1, LOC100288778, OTX1, SNORD74, CPTP, LYPLA1, MT-TD, LINC01465, HNRNPUL1, PRAG1, NR2C1, DMAC2, APOBEC3A, PTP4A2, GRIN2D, NDC1, DAP, CDCA3, SLC16A5,
MTAP, FXYD5, QRICH1, TM2D2, CMTM6, C1orf226, TMEM238, GNE, MUC4, ZSCAN12P1, FERMT1, SKAP2, SNORD88C, KLF3, GINS4, CSPG5, PIGW, MRPS30, LCA5, SLC4A7, NNT, PLBD1, NRGN, CEP72, HYLS1,
CCDC127, RAD1, PTBP3, NNT-AS1, NUDT4B, YBX3, SGPL1, ADAM32, TNK2, MYO19, CIMAP2, PAIP1, CDC20, CASP2, C1orf116, WDR97, AGPS, ITPK1, TIGD2, NCAPD2, TSNARE1, TMEM245, HLA-F-AS1, KLHL35, TAF3,
SMAGP, BROX, ABHD5, CALM3, SLC25A24, SNORD4B, LOC401068, LBH, PDCD6IP, DROSHA, TRMO, BMP4, TJP2, NHSL3, ALS2CL, PITRM1-AS1, B3GALT6, WDR36, PDE12, MUC1, RCE1, MST1R, MIR937, ESYT2, NIPBL,
LIPA, CAPRIN2, TMEM267, RICTOR, LPCAT3, LOC100507424, STPG4, FASTKD3, METTL25, SAP130, MYD88, IGFALS, INPP5A, CRIPAK, SNORD14E, ALDH3A2, CCDC93, TNFRSF21, YWHAH, CTDSPL, TRIP13, HP11026, LIPH, NMU, MROH6,
ZBTB35, KRT7, NUP155, EPS8, ZNF473, CCT5, ABCA17P, RNF39, NPB, GREB1L, EXOSC10, FDXACB1, KLF5, SPC25, GOLPH3, SETD9, HEBP1, ACP6, CTSD, CDIN1, EPB41L1, ATPSCKMT, PDXK, FOXC1, RNY5,
TINAGL1, LOC284023, TXN, PTTG1IP, KLF11, SH2D2A, SMURF1, LOC100131262, VILL, SHANK3, LOC100506639, ALCAM, INSIG2, PMEPA1, GORASP2, LMNB1, G2E3, LRP10, SNORD75, RTN3, ITGB4, PEAR1, LRRC8A, DTX2P1-UPK3BP1-PMS2P11, TMC7,
EZR, NYNRIN, SLK, SNORD24, LGMN, ZC2HC1A, RAD9B, EPN1, UBR3, FER1L4, TNFRSF1A, DNAH2, ANXA11, CLPTM1, SNORD29, UBAP2, SNORD99, ATRIP, CCNJL, NEK7, SPOCD1, PNKP, C5orf22, HMGCS1, PLCD3,
OAS1, FCHO2, VAMP3, PYROXD2, ITGB1, NFE2L2, MIR4315-1, SNORD14D, HMGA1, ARHGAP27, ACVR2A, SLC9A3-OT1, CCNB1, ACADM, MIR4754, LYPLA2, VMP1, DNAH12, SNORD50A, TWF1, MIR1229, DUOX1, HOXA5, LOC648987, LOC148709,
SNORD44, LSMEM2, SIX1, PDLIM5, BRD9, HYAL3, SNORA65, TACR2, UST, SNORA63, SDHA, BCL2L12, KLRA1P, MT-TY, MYOF, ADSS2, CPED1, DDX47, SNORA7A, TCF20, ARHGAP23, SNORD31, ERG28, DVL1, TSPAN1,
TSEN34, CAMK2G, GTF2B, ICMT, TTC23L, RALGPS2, KIAA0586, FOXM1, ICE1, ARHGEF1, ZFAND4, AP3B1, MT-TC, LOC646626, REEP3, RMDN2, PTOV1-AS1, SFMBT1, FBXO4, BAG4, TMEM184B, ORC1, RPS6KA4, PERM1, SEMA3A,
VTI1A, ESYT1, PLAAT3, TJP1, LOC100129046, HMGN2, EPHA4, RARG, COTL1, SH3YL1, CENPM, CCND1, CIMIP7, WASH2P, PTGES, TMEM181, PHF19, MAGI1, PTK6, RAB27B, ARL6IP1, CCDC97, MISP, PITRM1, PPP1R12A,
ANKS6, TK1, CLPTM1L, BRIX1, SNRPA, ARPC1A, STRN4, RIMOC1, C1orf174, ZNF532, OTUD1, LMO7, LOC153684, CLMB, SNORA16A, SNORA32, SNORD28, FAM13A-AS1, HTR7P1, SLC35G1, SNORD25, MECOM, SNORA4, METTL8, SLC39A4,
EPHA2, RHNO1, RHOA, FANCD2OS, SNORD54, TMEM222, AMN, BCL10, RBM15B, KIF15, WDR62, CENPH, TASOR, RFT1, IMPDH2, FBXO34, YOD1, ROR1, CCDC77, F3, ERN2, ERMP1, DGKA, SNORA61, IRF3,
ATP13A2, NRG4, PHETA2, GALR2, TMEM52, STAMBPL1, KRR1, PLCB3, MROH1, LOC100129033, LOC100507546, SMC1B, YBX3P1, KITLG, DDHD2, SNORD30, SNORD50B, MCU, C5orf34, PLAT, MT-TL1, GLUD1, ARAP2, CCDC134, SIX4,
NFE2L3, JMJD1C-AS1, FRRS1, LRRC37A6P, CYB5R2, JPT1, LRRC8B, LOXL4, EFCAB14-AS1, A4GALT, PITX1, GTF3C2-AS1, MIR548AA1, KHDRBS1, TRIM7, GALNT1, SPTLC1, EI24, SLC30A6, SARS2, SACK1H, CAPNS1, HPDL, CDK1, MIR548D1,
PROSER2, ETFDH, HERC4, AP1S3, TCIRG1, MFSD1, SLC75A1, STK39, CNBD2, C3orf62, TCF7L2, TRIM28, GNG5, PRO0611, DNAJB7, SLF1, CCDC138, ALDH16A1, SNORD32A, BAIAP2L1, SNORD14C, TMEM127, KASH5, TUBA1C, NAGS,
HRH1, ITGA6, TRIOBP

Low expression (626):
LOC100506354, RASA4, ATP6V0E2-AS1, TNXB, NDUFA13, EXO5, ZNF680, CYLD, VPS26C, ARL6IP4, TTYH2, ZNF91, ATP5PO, MYADML2, GAL3ST4, KRABD2, SLC27A5, ZNF585B, PNPLA7, MGA, ZNF430, UBL5, FTO, SMIM11, CD81,
ZNF100, MORC3, ZNF718, RASA4B, TRAFD1, LINC02693, LOC644762, GATD3, ZNF14, FTCDNL1, SETD4, PTPRN, ZNF586, PHF21A, SCOC, PAIP2B, DYRK1A, TMEM86A, HSD17B10, LOC283887, STX16, IL16, SCPEP1, LRRC37A4P, PPP1R9B,
NDUFA11, NDUFA1, SAMD14, GNAZ, APOBR, SPATC1L, FAM8A1, NEURL1, SIRT4, FBXL9P, CNEP1R1, ITGAX, TMCC2, GDF1, KCTD13, PRR5L, CERS1, ZNF93, FAXC, HEATR3, ZNF876P, PIGP, DNPH1, CREB5, ATP6V0E2,
ZNF738, ANPEP, KCTD17, NKAP, ACACB, H2BC6, PPP1R7, KRABD3, EDC3, LDHB, ODAD3, TENT4B, EXT2, DCTN5, CCDC136, MRPS23, TTC41P, IPO5P1, NDUFB7, ROCK1P1, BRD7, P2RX6, ALKBH3, SMPD1, LOC100289098,
EFL1, SPIN2B, KDM5C, NUAK2, TENT5B, AIFM1, MRPL54, SPEG, CCHCR1, ZNF493, FLYWCH2, COQ5, ZNF816, VPS18, ZNF814, LINC00921, CUL7, PIGZ, SH3BGR, RAB11FIP3, APBB1, ECHDC2, ANXA6, A1BG, ZNF681,
BTBD6, ZDBF2, AQP1, ZNF585A, ZNF468, CRTC3, ITGAM, MAPK8IP1, MYO1F, NELFE, ELAPOR1, NDUFAF1, DNAJC6, STX1B, NLRC5, ACP5, OAT, STX16-NPEPL1, SLC24A1, FES, LRRC74BNL, MRPL14, CD2BP2, MSRB1, GET3,
LINC00294, HLA-L, ATP6V1F, APBA1, USP30, ABAT, SCARF2, TIMM44, BABAM1, CHRNB1, ZNF321P, ZNF816-ZNF321P, KAT2B, AKTIP, LOC728743, PCDHGB3, RBL2, PCDHGB1, MAP1A, PCDHGA6, PCDHGA1, ID3, ETV7, PCDHGB4, ULK1,
CHAF1B, PCDHGB2, RETREG1, C21orf91, KLF9, SPIN2A, SLC9A5, C11orf58, RPGRIP1L, GLT8D2, TNS1, PCDHGA5, PCDHGA4, EIF2B1, DEF8, CBS, PCDHGA2, MTERF2, PCDHGA8, PTPN13, PCDHGA7, PCDHGA10, NDUFA8, ANAPC5, MAGED2,
HAX1, NDUFS3, PCDHGA11, ZNF431, PCDHGA12, TTC3, PCDHGA3, PCDHGB6, LOC100506870, CIAO2B, NBEA, LAMB2P1, GNRHR, MYEF2, SYNE3, SRSF9, PSMC3, PCDHGB5, ZNF350, LPGAT1, ATP8B2, COX4I1, PCDHGC5, ZNF506, HSPA13,
ARHGAP4, CNN1, SPTBN4, LMOD1, FBXO22, CLPX, MRPL17, ZNF300, PCDHGC4, PCDHGA9, CBX5, HAPSTR1, SCIMP, ARHGEF37, TRIM27, ZNF391, MICOS13, PRRT2, PCDHGC3, PEX16, SLC46A3, NKD1, FUNDC2, DIS3L, TMT1B,
GNL1, ZNF462, FEZ1, TMEM187, PCDHGB7, CES3, ARL3, TDP2, PCYOX1L, ILRUN, HLA-A, APLN, STIM1, SPON2, MMP25, KDM1B, SEMA6B, CERS4, ARIH1, EFHC1, GOLGA3, MR1, ZHX3, CHD9, MRPS18A,
TCP10L, MYO5A, ZNF578, TECPR1, RGS11, INCA1, HVCN1, ZNF774, MIR4712, GFOD2, MRPS11, DNAJB2, C21orf91-OT1, MED13L, NSMCE1, MAPK3, GRIP1, PYGL, PARP16, CAMK2B, ENDOD1, TRAF1, RNF113A, HCFC2, STK16,
SNX22, BFAR, DIABLO, DAPK2, KAZALD1, CES2, DEXI, CD4, CNPPD1, UNC13A, CRSP8P, RMDN3, IFI27L1, COL27A1, NLRC3, GNMT, VMAC, FUS, CIAO3, ZMAT3, RPL36A-HNRNPH2, ZNF275, ELAPOR2, PPIB, KLHL22,
EVL, ZNF771, HIBCH, VPS33A, JPH3, C19orf12, ZNF320, MCTS1, UBE2F, UNC5CL, UBE2F-SCLY, CIB2, BLOC1S5, ZNF254, RGS14, CHCHD2, KIF26B, HNRNPH2, WWC3, B3GAT3, PNCK, ZNF263, AK4, RBMX2, TRIR,
RPS17, ARHGAP31, SMAD9, PGAP1, RNF25, LOC100507419, SPRED3, DNAH10, NUDT3, LRP4-AS1, MPIG6B, IDH2, BLTP3B, PTPRS, CORO7-PAM16, FLOT1, HYPK, DCAF4, IFI35, OGFOD2, RUSF1, CA13, CD99L2, UQCR11, TAP1,
TP53INP2, ARHGAP17, CRYZL1, BTG3, HTATSF1P2, GPKOW, DOCK10, PSMD10, MRPL46, MT1F, ANKRD6, NDUFB3, MINDY1, EIF2AK3, LRRIQ3, TMEM263, C1orf21, PSMD9, SCN8A, ZNF525, KCTD20, CCND3, SMO, SPTSSA, ZNF174,
SHF, MAPRE2, KBTBD4, GXYLT2, NUCB2, RAP2C, ZNF28, KALRN, PPIE, PCDHB13, USP47, UQCC2, KCNH2, IFT140, TTC17, SMCO4, SKIC2, PSMB8-AS1, MSI1, SIL1, CCDC167, RAB36, RABEP1, PALS2, SAMHD1,
TRIM9, COMMD7, SULT1A2, IL6R, C20orf144, SERF2-C15ORF63, KCNN3, RPL37A, PSMA4, TTC7B, MRPS18B, MT1X, MISO1, ANKRD24, TBCC, VBP1, OAZ2, CSTPP1, TMEM169, BLOC1S6, TFEB, OLFM2, DENR, NFKBIL1, HSP90B1,
ZNF670-ZNF695, TIGD7, RPS15A, PCMT1, SESN3, NGFR, CA11, NOL7, RNF187, ZSCAN26, PAAF1, MPHOSPH8, SOD1, DNAAF1, NACAD, TMEM88, GATC, BNIP3, ZNF761, MYLK3, RNF181, CMTR1, SYP, TGFB3, TNFRSF10C,
ATP6V1G2, TCP11L1, EIF3IP1, RPLP0P2, RXRB, GPR68, MPP1, APH1B, TIMM13, RTF2, LAS1L, TBC1D10B, IGFBP2, ABT1, BAIAP2L2, TCEAL8, MIPEPP3, LYSMD1, TMEM59L, CCDC62, DNAH14, ZNF702P, VPS54, GMPPA, ASF1A,
GTF2F1, RHBDL3, TSPAN10, BRD4, CFAP36, TCHP, TM2D3, ZNF888, FEM1B, BEX3, RLIM, FUT2BP, CIAO2A, CCNP, TSLIG3B, ZNF385A, TSR2, COX7B, ROBO1, PATL2, LYRM2, DDX49, BTN2A2, SEPHS2, LOC100507656,
WWOX, TRIP4, PDHX, ADCY7, ZBTB33, NDUFC1, WDR41, GPR155, COL6A2, DAPK3, TEX14, MMP11, QPRT, ABCC11, RASGRF1, AANAT, FAM222A, UBE2L6, PDP2, COL5A3, SETD1B, USP6, RBM19, ABI2, RECK,
RNF8, CFAP298, PDCD7, SPTY2D1, PIN1, SAP18, WHR1, AUTS2, COCH, SLC5A2, WIPF1, TERF2, ZNF808, LOC100506071, LOC654342, ARHGEF6, TBC1D7, LOC100130950, H2BC15, MTERF4, SENP6, SCFD2, NUDT17, ZNF467, SRP14,
AKAP8L, BORCS8-MEF2B, MRPL34, LYRM9, CDIP1, ARL14EP, LOC283693, MORF4L2, ANKLE1, NQO2, TDRD3, AEBP1, TSPYL2, CDH4, PPOX, TSSC4, LOC100130705, KLC4, UQCC4, ATRX, PIERCE2, RAB40B, SLC1A4, GSTM3, ZNF497,
ZFAND3, CCS, MRPL21, FGD1, HDGFL3, FKBP8, MRPS6, PDE3B, MIR4263, A1BG-AS1, ZNF594, ABCB9, PLEKHA4, H2AC15, ICA1L, RIN3, COX5B, PRICKLE2, THSD1, MPZ, FTO-IT1, TRAM2, EOLA2, PLRG1, FAT2,
SMARCD3
